Transcription factor: ZNF610 (zinc finger protein 610)
Species: Homo sapiens
Database: ChEA3 tissue library, hematopoietic
Content: genes co-expressed with the factor in samples of this tissue

Co-expressed genes (300):
AC083939.1, RP11-181D18.4, SNRPCP4, RHCG, TCF23, CA6, ADAM29, CCDC27, PDE4C, MOGAT3, ZNF843, MOBP, GGT6, FRMPD1, NPFFR1, HAMP, PRKN, ZNF793, SLC25A16, SLC28A2, SLC29A4, STMND1, SYNPO2L, YWHAQP5, SSTR2,
PIGR, HAP1, RP1-296G17.3, CA5A, TFAP4, CTRC, MAS1, PLA2G4C, FBLIM1, FITM2, DRAXIN, MYH7B, CTC-543D15.1, TMEM130, TACC2, VSTM4, HMGB1P39, HERC2P8, P2RX5-TAX1BP3, ARHGEF4, USHBP1, PLPP2, CHST6, POPDC1, DACT3,
CFAP74, ZNF969P, HERC2P5, DNAL1, SULT2A1, SLC1A6, ATP6V0D2, SAMD5, KCTD19, ESYT3, IQANK1, ABCB5, RIMS2, ACBD7, PRR27, KSR2, ZNF382, AC073065.3, PTGR2, RSPH10B, RERG, TSLIG3C, FAM186A, C2orf92, ZNF713,
KCNJ5, RP5-961K14.2, ZNF774, AC016712.1, CA13, DISP2, CCDC38, FBXO27, DMC1, MAPT, COX6B2, SLC52A1, KCTD1, TNIP3, CCDC40, AC110926.4, LRRC36, Z97634.3, PDP2, LRRN4CL, RSPH10B2, SLC7A14, SIM2, ONECUT3, SYP,
GLB1L3, KIR3DX1, ASB18, PRELID3A, AL365202.1, AKR1D1, TINAGL1, CYP3A43, TRPV3, TMEM134, TSPAN10, SDHAF4, SCRG1, DDX25, RNF207, CFAP221, PSPN, DENND2A, FBXL8, FLT3LG, AGMAT, MKRN9P, ZNF385C, RP11-382D8.5, MTND4P30,
GPLD1, FLJ42102, CARM1LP, MRPS17P1, ZDHHC8BP, IYD, TINCR, BMPR1A, HES2, PROSER3, LRRC74B, RPLP0P2, MDS2, PKD1L2, RP13-198D9.4, PDLIM3, TNNT2, ZFP42, CHDH, APOC1P1, PCDHGB8P, FBXW10, XXBAC-BCX105G6.12, LRRC74BNL, IGDCC3,
LRRC8E, HFE, RNF222, TTC16, KCNK3, TLCD2, CPT1C, LGI1, SLC19A4P, CYP1A2, C3orf70, RP11-58E21.1, RPL15P3, ZNF716, RP11-809N15.3, RP11-231P20.2, MOCS3, CATSPERG, ST8SIA1, RP11-617J18.1, TTC22, CDON, CIBAR1P2, ZBTB8B, RBFOX3,
GTF2IRD1, HTR1D, MARVELD3, TIPE1, PCDHB1, FER1L4, SLC30A2, DFFB, PCDHB11, PRSS27, HCAR1, ZFP14, GHR, ALDH8A1, KCNH6, TYRO3, SH2D3A, SEC14L6, SLC51A, PSMD10P2, FUT2, RP11-44F14.1, KLB, RP11-229P13.2, LGSN,
RPL7P9, DMBT1L1, TMEM52B, CCDC198, CATSPERB, TTYH1, RP13-130D24.1, PCDHGA8, C9orf85, AL354828.1, AMD1P4, RP11-175B9.3, SLC25A45, OTUD6A, STPG1, GPR83, TMC7, AGBL4, RP11-231P20.6, ZIM3, CHRNB4, CTC-451P13.1, COL27A1, LEP, RAB36,
AL049794.1, WDR31, ATCAY, ODAPH, CYP2B6, MAPK13, HSPA2, STAC2, MCMDC2, PRDM7, CTD-2192J16.15, E2F3P2, RP11-286N22.8, RPS3AP26, MALL, RP11-209M4.1, SRGAP3, AARD, FLG2, PRELP, HSPA4L, GTF2IRD2, ZNF19, AGXT, MYCBPAP,
ADAMTS4, BNIP3P37, ACOXL, RFTN2, GALR1, RP11-15G8.1, CLDN4, STRA6, AC005086.2, CLCN2, NIM1K, KRT15, DNAJC5B, GALNT16, RP11-16E23.4, WTIP, ATP1B4, FGD5P1, RP11-484L7.1, ARHGDIG, RPL7P23, CCNB3P1, FAM3A, PTK6, HMCN2,
PPP5D1P, MIR9-1HG, NPHP1, SERPINA10, CCL16, GUSBP2, SPIRE2, ADRA1A, GREB1, INGX, TLL2, ALDH1L1, MPPED2, PCDHA9, SYDE2, ANKS4B, ZNF835, RP11-57K17.1, AC007347.1, AC073657.1, RPS3AP6, PGBD5, SLC16A10, PPP1R13L, SLC24A2
